Organism: Homo sapiens
Source: DSigDB
Evidence: PubChem bioassay activity

Targets (1):
- PIK3CA (phosphatidylinositol-4,5-bisphosphate 3-kinase catalytic subunit alpha): 1.5 uM

Compound: PI-103
